Organism: Homo sapiens
Source: DSigDB
Evidence: ChEMBL activity

Targets (7):
- SQLE (squalene epoxidase)
- CYP1A2 (cytochrome P450 family 1 subfamily A member 2)
- CBX1 (chromobox 1): Potency 44668.4 nM
- MTOR (mechanistic target of rapamycin kinase): Potency 13091.8 nM
- CYP2D6 (cytochrome P450 family 2 subfamily D member 6 (gene/pseudogene)): AC50 31622.8 nM; Potency 31622.8 nM
- CYP2C9 (cytochrome P450 family 2 subfamily C member 9)
- CYP2C19 (cytochrome P450 family 2 subfamily C member 19)

Compound: amiodarone
